# carboxyl- or carbamoyltransferase activity

Organism: Candida dubliniensis CD36
Source: Gene Ontology annotations
Aspect: molecular function
Evidence codes: IEA electronic annotation

Catalysis of the transfer of a carboxyl- or carbamoyl group from one compound (donor) to another (acceptor).

Genes annotated directly (2):
- ARG3 (ornithine carbamoyltransferase): enables, IEA
- URA2 (bifunctional carbamoylphosphate synthetase/aspartate transcarbamylase): enables, IEA

Identifier: GO:0016743
Synonyms: carboxyl- and carbamoyltransferase activity
Parent terms: is a transferase activity, transferring one-carbon groups
